Transcription factor: SP140L (SP140 like nuclear body protein)
Species: Homo sapiens
Database: ChEA3 tissue library, adipose
Content: genes co-expressed with the factor in samples of this tissue

Co-expressed genes (300):
OLA1P2, ADGRG5, HNRNPA3P3, XKR5, AC104389.2, RP11-114M5.1, RBMS2P1, ADIPOR1P2, RHOQP2, RP11-1074O12.1, VPS26BP1, ZNF169, MTCO1P53, RPL5P22, KLF1, CTD-3148I10.9, RP11-162A23.5, AC104389.1, RP1-179P9.3, RP11-349N19.2, CTD-2647E9.1, RPL37AP1, ACP4, MSH5, CCDC83,
SNX29P2, GYPB, CDKN2D, RP11-545A16.3, ZNF726, SYN1, SPATA22, MIOS, FAAP24, LCN15, HMGN2P46, MVB12B, AC006486.9, TMT1B, RP11-192H23.4, PMS2P4, NPHP1, CTD-2349B8.1, ZSCAN12, S1PR4, PUS7, FEZF2, DRAXIN, ARHGEF39, HBD,
PVRIG, H2BC7, GYPE, RP11-677N16.1, PTPRCAP, RP11-104C4.6, SPRY3, FAM221A, TAF1A, LIPT1, HBG1, ZNF473, DNAAF1, TOP6BL, ARVCF, ZXDA, CPAP, H2BC15, TRIM58, LINS1, ZNF830, RP11-382A20.3, DCK, NANOG, ZNF696,
WDR62, ZNF212, RPL30P14, PHOSPHO1, TIGD6, NAF1, GRAMD4P3, AC093838.4, RNF20, KIAA1549, PLAGL2, ATCAY, GLB1L, MLLT3, SLF2, BORCS8-MEF2B, TREM1, CCDC28B, RCOR1, AC240274.1, LGI2, CLN8, RP11-1070B7.3, ATXN7L1, ZNF850,
NDUFAF6, VAV1, TSPOAP1, PAQR4, WDR73, TAFAZZIN, ALKBH4, PGM2L1, DNAJA4, SLMAP, CLYBL, AREG, RTTN, GPAA1P2, ADAMTSL5, GMPR, RNASEH2A, DDX51, MED28, YDJC, PHLDB3, ZNF767P, FAM117A, NBPF26, USP37,
ARID3B, NPIPA8, BTRC, KIAA1143, DEDD2, CARF, ABAT, TYW2, LTO1, NBPF15, RHOXF2B, A1BG, CBFA2T2, MKRN1, TVP23C, ATP4A, ANKRD54, ZNF777, WDR37, TXNRD3, IKZF4, RP11-568K15.1, C15orf40, DIPK1B, H4C5,
USP28, CCDC66, RHD, RFX3, TRNAU1AP, CWC22, DCUN1D1, ZC3H13, ZBTB43, GRAP2, SETD6, GMIP, H2AX, ZC2HC1C, TOP3A, ZNF717, DYNC2LI1, RP5-862P8.2, TFIP11, PTGER2, PLEKHA6, RNLS, LIX1L, C5AR2, BBIP1,
RAB11FIP4, DHX57, DNAJC17, AGPAT4, NOG, REPS1, SLC36A4, TTR, PLA2G4E, IRAK4, UBXN7, POC1B-GALNT4, CRLF3, RAD50, GTF2H1, PDCL, WHAMM, CEP95, MRM2, YIPF4, GPHN, RRP7A, CRIPAK, LIMD2, LEO1,
TMEM87A, PPHLN1, H2BC18, SNCA, ZNF793, TNFSF14, HPS4, TEKT4P2, CHAF1A, ZDHHC15, HLA-DMB, WDR91, CASP8, ZNF318, TZMP1, HSD3BP5, SANBR, RFWD3, HEMK1, RTEL1, EXOSC8, FKBP3, SIRT3, CDH12, MAPKAPK5,
NUBPL, ELP4, LINC01347, RUNDC1, DOP1B, PLEKHH3, STX17, KCND2, FGD2, SYTL2, RAB5A, CRYZL1, STXBP3, PHACTR1, SMG1P4, TFCP2, ZNF557, SDE2, RAB11FIP1P1, ZNF302, TBC1D31, RFTN2, UNC13D, STAG3L3, WDR13,
ALG13, PSME4, CCDC200, PALM2AKAP2, RGS10, DROSHA, AMACR, FNBP4, JMJD6, RPIA, H3C10, RETREG3, DCAF12, RGPD6, LRP8, RUFY2, AMPD3, BLZF1, DHX58, ZNF480, NEDD1, HIF1AN, ZNF721, SHARPIN, ZNF345,
TNPO2, WDR26, NCOR1, RPS6KC1, WDR90, SIRT5, FARP1, AC024560.3, DENND2A, FAM219A, RSBN1L, YY1, B9D2, KIN, FPR2, COG8, RP11-507K12.1, CTB-63M22.1, STK33, EIF2S2P4, FBXO30, DCAF1, MED11, XPNPEP2, FILIP1L
